Disease: multicentric Castleman disease
Species: Caenorhabditis elegans
Database: Alliance of Genome Resources disease annotations
Description: A Castleman disease characterized by systemic inflammatory symptoms, polyclonal lymphoproliferation, cytopenias, and multiple organ system dysfunction caused by a cytokine storm often including interleukin-6.
Identifier: DOID:0111152
Synonyms: HHV-8-associated multicentric Castleman disease; HHV8 Multicentric Castleman Disease; Idiopathic multicentric Castleman's disease; KSHV-Associated Multicentric Castleman Disease; KSHV Muticentric Castleman Disease; MCD
Parent terms: is a Castleman disease
Evidence codes: IEA electronic annotation

Associated genes (1):
- picd-1 (Pry-1 Interacting and CABIN1 Domain containing): implicated via orthology, IEA based on Cabin1 (Mmu)
